Organism: Mus musculus (genes given as human orthologs)
Source: ChEA3, literature ChIP-seq library
Content: genes bound by the factor in one published ChIP-seq study

Putative targets (1530):
ZDHHC20, TAL2, KLHDC7A, LRPPRC, BHLHE40, LMO7, SDK2, EPHA1, CCDC69, RBM26, TBC1D7, HS3ST5, NECTIN3, CAMTA1, TMEM53, CTNNA1, WHRN, CDH12, BRINP3, FBXO11, CPNE3, RAB5B, GAPVD1, GUCY1A2, NRXN1,
STK38, EFNB2, PXN, SOX13, LHFPL6, RPAP3, MAMDC2, KHDRBS3, IMPDH2, CCDC81, PTK2B, ZBTB8A, PMEPA1, PCDH9, CCDC68, DCAF4, SYCE1L, ABCD3, TMEM37, SRRM3, HS6ST1, CABYR, BCAS2, KREMEN1, RAB31,
NCOA1, TRIM52, CD9, PLPP1, SFPQ, DERL3, HIC2, BARHL1, GAS2L3, TUBA4A, KDM5B, FGF1, NPFFR2, DOCK5, PSMD14, CNTNAP2, ZNRF2, TMEM229A, TIGD4, MGAT5B, LMO4, CHIC2, PEX26, NDUFB4, DEGS1,
CHGA, OLFML2A, EPB41L2, CLPB, MAGI2, CELF4, SGMS1, POMC, LAMC1, RIGI, CYRIB, NAMPT, AQP11, POLR2J, NCOA3, HDAC6, RASA4, SMYD3, BCOR, MIR9-3, ACVR1B, GPA33, NECTIN1, LMO3, ACP6,
SH3BP4, SVIL, NFE2L2, STAC, EHD4, COX4I2, DOK2, SHROOM3, ZFP90, ZFP3, PROX1, FBXO7, NEUROG2, ATOH7, LRATD1, SLC7A7, NAIF1, FAM110B, VEGFA, FAM53A, ITGA8, GADL1, SLCO3A1, SLC6A5, CENPO,
SAXO6, ALDH2, SLITRK5, RBL2, ANO6, CCDC60, PITPNM2, KLHDC8A, GCNT1, SCAF11, EXTL3, MEGF9, MRPL14, BACE2, DMBX1, EFNA1, ZMYND11, ALDH1A2, WDR26, CXXC5, RNGTT, MAST2, MTERF3, NFATC4, EIF4B,
SPAG7, SLC22A15, SLC35D2, CDH6, KLF13, MIR145, EFNA5, RPTOR, THAP4, PDHA1, CDC23, RPL10L, APOB, NGDN, TMEFF1, PHF19, INPP5K, SLC44A5, INPP5F, SIK1, SORBS2, BRD2, SLC4A3, SLC44A1, SNAP47,
GSX1, BAHCC1, SFSWAP, TOLLIP, TLL1, POM121L12, WWTR1, OPA1, SLC29A3, ROBO1, PEX14, POLR3K, ARFGEF1, INTS4, SNX18, ROR2, FAM43A, HADH, TRIM2, HELZ, PDGFC, AEBP2, HIVEP2, MYO1E, LEKR1,
TBL1XR1, L3MBTL3, MIB2, GFRA2, FAABTP, CDKN3, RPS13, NKX6-3, SLC39A10, DYTN, AASDHPPT, KIZ, CDC42EP3, CALM1, FRZB, PITRM1, TLE4, TRIM56, MDM4, SGCE, PIEZO2, NCOA4, TNFRSF10B, OSBPL9, ATRX,
RMDN2, INSM1, PRDM14, INPP4B, FBLN1, NR2F6, EML1, CREB3L1, SSR2, TOB1, NPC1, KPNB1, MEX3B, PCDHAC2, HNRNPA3, METTL8, RNF7, EPB41L1, WDFY2, DCBLD1, SLC1A3, TRIML1, SKIL, KCNE2, KCNT2,
DDX3X, ESRRB, SLC8A1, MVK, FOXN3, GGH, COL9A1, TFEB, ZRSR2P1, EPHA7, LETMD1, CACNA1A, HELB, TWIST1, UBASH3B, MTERF1, ARRDC3, MTARC1, TMEM131, NIT2, ARRDC4, DNMT3L, KDM4A, CCIN, COL9A2,
PRKCA, TRAPPC4, PDZRN4, ENGASE, ADGRA3, MIR192, OOEP, NOS1, PYGO1, EIF1B, KIF5B, LAMC2, GBX2, NOCT, PIPOX, DMXL2, MYB, MAF, NEMP2, CHD9, SHF, ATP6V1B2, MYH9, KLF9, SHB,
RHPN2, ADCYAP1, ENC1, SPATA6, ID3, SSBP3, SIK2, SERP2, CORO2B, NF1, NDEL1, RIOK3, ADAMTS10, AP1M1, CUX1, MAP3K13, MDH2, KLF2, INO80D, TRIM71, SPAG6, SARS1, PTPRD, NCOA7, ZBTB44,
DPPA2, FBXO47, FGF7, SLC32A1, JKAMP, SLC28A3, RAG2, CLDN4, TTC9, SEMA6D, CCN6, AUTS2, RCN3, PSME4, MIR568, ATP8A1, EIPR1, RYR2, FBXL3, PTER, ARL5A, FZD5, CDK7, CBLN1, ARID5B,
GGTA1P, IRAG2, TNFRSF19, SFMBT2, B4GALNT4, LRP1B, ADAMTS16, MCL1, GPR157, MEX3C, MATN2, RYBP, AGPAT5, SOX6, RGS18, NRIP1, MAT2A, CDK13, RASL11A, RBP7, CCR10, TMED5, SMNDC1, OTX2-AS1, TET1,
MSRA, KRTAP13-1, PHYHIPL, SASH1, SPTLC2, REXO1, ARID1A, PDGFB, RAB4A, TCERG1, USP3, GRAMD4, SLC16A9, PDLIM3, GTF2I, PEX13, PUS10, MNX1, IL1A, SPRY2, GPX1, SLC19A3, RBMS3, PURB, AGTRAP,
BTBD9, SERBP1, LDLR, IFNK, NUFIP2, FGGY, MANBA, DTNB, ALCAM, APOBEC2, IGFBP3, GLUL, RAI1, CTBP2, UBE2Q1, POU4F3, CLDN19, OLFM4, SCML4, SLC44A3, LMOD3, ZBTB45, LSM6, PACRG, SVIP,
GSN, GRP, NECTIN2, TBC1D2, CERKL, ATP2C1, NRF1, KRT222, FOXC1, REEP3, CKAP4, ZMYND8, NOTCH4, TMEM106B, TLR5, XYLT1, PLEKHH1, NR2F2, PIK3CB, SLC2A3, NOLC1, SHOX2, TLE3, SEMA3E, RAPGEFL1,
SLC39A14, ATP6AP2, CSMD3, KIAA1217, CHRD, NDST1, ANKRD6, TNS3, RCE1, TMPRSS15, ZIC3, IRX5, CCNY, JMJD4, MIR218-2, COLEC12, ZCRB1, CMTM4, GLRX2, ADGRL2, EIF2D, NUDT7, VPS8, FBXO36, ELAVL2,
PCDH1, RPS6KL1, NPFFR1, CILK1, ACOT11, CELA1, NUFIP1, TMEM167A, CRADD, IRX3, UGP2, RGMA, AGAP1, PON1, MPPED2, ARHGEF28, MBIP, SLC1A4, ZBED3, JUN, RNF144B, SEMA3A, ADAMTS14, GNPNAT1, SLC26A11,
ZMAT4, F2RL1, COQ7, SMCHD1, CMPK2, FBXW11, N4BP1, ADGRE5, PTPRU, DPP10, TXNDC2, TMC1, TRIO, PITPNC1, HTR6, SOX2, EPHB1, UBE2QL1, SHROOM2, KIF21A, DDX39A, NDFIP2, WWOX, ABCC12, PAX3,
OTULIN, CHRNA5, CEBPE, IQSEC3, CHPT1, GPR22, SLAIN1, FRMD4B, CHODL, DIS3, KL, CASQ2, LRRN1, HSBP1, ARL4C, ADGRD1, OFCC1, ZCCHC24, CBLN4, ANGPTL1, EEF2K, WDR70, PCDH10, LBX1, DHX35,
RPS19, SMARCAD1, FOXK1, MS4A5, TNK2, AKR1D1, NUDT4, NF2, TSN, ADCY1, DEPDC1B, TACR2, CEP70, EGLN3, NSD1, RELL1, SFI1, CBX5, SRP9, ANKRD35, ARAP1, COMMD7, PLXNA2, CCS, CDH24,
CDH9, CYP39A1, IL6ST, HSPA12A, ARHGEF17, HEBP2, ZFP42, HNF4G, IFT52, FARP1, PLCB1, TTR, CAPN2, EN2, PDZD2, ACVR1, ERCC4, MAP3K7, SEMA3F, SNORD52, LRCH1, TSPAN15, CLVS1, SEMA3D, KIF13B,
MORN1, NHSL1, ZDHHC23, ZBTB10, ENPP1, ZFP14, EEF1AKMT1, BRINP1, ABTB3, CBR3, LYPD6B, APOL6, AMOTL2, ISL2, PTX3, ADGRB1, SETMAR, SLC35G2, HHAT, OTUD1, AFF1, QTMAN, TAS1R2, FXR1, EYA3,
NTF3, CCDC112, FOSL2, PAX2, ZRANB2, MIR190A, SLC35F3, TMEM214, HTR5A, TMEM125, DGKB, CTNNAL1, NLGN1, RAP1GAP, DHRS11, DSCAML1, LAP3, UTRN, FRMD5, CYP7B1, TNRC18, NPEPPS, UTS2R, EXT1, PFDN1,
HAAO, MRC2, TACC2, GNAI1, HSD3B2, MED13L, ST8SIA6, CNPY1, FBXW7, PCOLCE2, SPP1, GEMIN6, BCL2L1, MYO10, KCMF1, PCDH8, IWS1, MSX1, SLC10A7, H2AB1, PEX3, PRKAR2A, RREB1, FBXO33, GOLPH3,
ANKRD9, AFAP1L1, PAX6, LRIG1, TRPC3, PRF1, F5, FXYD6, UACA, CDH11, SLC25A13, AP2S1, TMPRSS5, HESX1, AGPS, KCTD12, RBBP7, LSAMP, ARX, NR1I4, SLC10A4, CDK17, STK17B, LRATD2, RUFY3,
PPP2R2C, SLITRK6, AHDC1, NODAL, CDH19, PLEKHA5, PDCD7, KCNMA1, CPS1, MACROH2A1, SOX5, OXR1, HS3ST3B1, APBB1IP, ADIPOR2, HEY2, CPN2, OSBPL1A, CHRNB4, DLC1, DTWD2, TRPS1, ANLN, PCSK7, RBFOX1,
NME7, MTG2, SP3, ITPRIP, PPIA, PTPRF, MED26, SH3GL2, MIAT, GTF2IRD1, IFITM1, UBIAD1, CEP170, SLC39A11, PDCL3, IRX1, CDH2, PTN, CNTN5, PLXNA1, ATRNL1, DAPK2, MIR302B, RNF8, TDH,
TBCA, GNE, MICU3, TRIM62, LPAR6, DLX2, GDAP2, ZFHX3, ID4, MRPS31, HECTD1, NAV1, ATF7IP2, MDFIC, MUC20, GPC6, DGKH, RSBN1L, DUSP23, APOA1, NOL4, PML, CDK1, KRT8, OPTN,
MSL2, KCTD3, LRPAP1, P4HA2, LIN9, KCNJ6, ANKRD55, GRK4, PRKAA1, EPAS1, DCLK3, BAG1, KLF4, CCDC90B, MKRN1, NRP2, MSH6, GRIK4, PMP22, TBC1D14, TJP1, PHC1, TAFA4, SMC2, MXRA7,
LAMA1, ARHGAP29, FOXO1, OGA, CDK6, UQCRB, TLX1, DACH1, HPS1, ITGB1, CSNK1A1, MIR135B, HPGD, LIPG, CAST, FTO, FAM174A, BRPF1, ASF1B, TUBA1A, ZBP1, RPS10, TLR4, GDAP1, RPP25,
TANGO6, LIPI, MCTP2, DAPK1, BCAM, TNFSF12-TNFSF13, MICALL2, NXPE4, PLXNC1, RPP40, ATP6V0A1, COX10, ABCA13, MOG, CNR1, CDH3, FN1, KLF3, OXSR1, TET3, GLI2, NOSTRIN, DAAM1, HUNK, FBXO22,
CARS1, PARP16, SMARCAL1, ZKSCAN2, TPH2, KLF7, ELOVL4, YPEL1, ARHGAP15, ADAT1, KANK1, PRSS27, SLC3A2, POU3F1, ZFP36L1, ACTN4, TBX19, POU1F1, NEK7, HAS3, GTF3C4, ZSWIM6, ADCK1, CYP51A1, CDCA7,
TNP1, SIPA1L2, UBE2Q2, COXFA4, DPYD, KDM2B, CLN5, NUDT12, MSRB2, SEPSECS, VWC2, ATP5PO, TMPO, ELFN1, FOXD3, CDH1, CKAP2, PHLPP1, NDFIP1, PTPRG, EIF4E1B, LRRN2, MLXIP, DMRT1, PHAX,
PHEX, GAP43, EN1, PDGFRL, ARAP2, LDLRAD3, EMB, KPNA1, MGMT, ZBTB14, ANGEL1, ATPAF2, API5, SORCS1, PGLYRP1, GALNT7, NOS1AP, TMEM114, NR5A2, SLC25A40, MTDH, MIR296, C1QL2, MANEA, DGKG,
GLRX, LDHD, ISL1, SLC18A3, RBPMS, SACM1L, CRNN, GNA14, RND3, MCU, ANP32A, ST8SIA1, PPP2R5C, TMX3, FZD3, FBRSL1, MACF1, LIX1, IMPA2, RIC8B, MRPL57, TENM4, NSMCE3, PPP1R12A, NR5A1,
LY86, RERE, TSC22D1, CALCOCO1, ARHGAP12, MYOF, NPTX2, VPS50, MSMB, PPP2R2D, CARD10, TSHZ2, RNU12, ZNRF4, TMEM17, CNST, SEC31A, RGMB, NEBL, TRPV4, VASN, CCDC141, PKMYT1, AR, PKNOX2,
KIF23, CPVL, STK39, ICE2, SLC25A19, HSP90AA1, EMP1, PTPN12, EYA1, PIM1, ARHGAP26, ZC3H12A, B3GALT2, SMAD2, CRYBG1, STIM2, LRFN2, AJAP1, SIL1, AMACR, CPNE2, CD2AP, LPAR1, HPCAL1, AHR,
KCNS3, FAM13C, BCAR1, SMAD7, KLF6, CACNG7, ARHGEF16, PPFIA2, OSBPL11, MIR23B, TDRD3, PECAM1, ACTR2, DMTN, NFIA, CLK1, JAK3, KIRREL3, DDC, ADSL, ANXA10, LIFR, SIK3, SKOR1, ACLY,
NFATC3, MYH15, FAM124B, CEMIP2, POLR3E, PUM1, CHRNA4, ARID3B, RHBDL3, HNRNPH1, TBX3, GPATCH2, METTL27, GRAMD1C, PPM1A, COCH, PRRC2B, MS4A1, NR2F1, PIK3IP1, TENM1, RASSF3, SEC24B, FANCD2, MIR204,
RRM2, TNFSF11, LHX3, CNTN4, RAP1B, LRRN3, MICAL1, CAPN1, KCTD15, ACADS, FABP1, MALAT1, PDLIM1, ETV5, MIR802, ARL15, TRIM67, CCDC88C, PAPPA, LRRTM1, TPRN, TMEM65, GTF3C3, DYNC2H1, ASIC2,
TEX2, HDHD5, AGRP, LLGL2, CNP, RANBP9, GNG2, RHOB, ETAA1, SPECC1L, RBPJ, PIGN, PAQR9, KCNJ3, ICA1, GBP2, NMBR, ZMIZ1, INA, CDC42EP1, LRAT, ALDH1A3, MAD1L1, MIR140, ARHGAP32,
ELMO1, PCGF2, RAI14, SEMA6A, GLP1R, GOT2, TNS4, SERTAD4, GPR141, PTPRN2, ADGRL3, PRKCE, KAT6B, TRIM59, USO1, KLF5, CBR4, IER2, IFIT1, CCNT2, RFX2, CCDC33, GPAM, ACSL5, NFASC,
SIDT1, SORL1, ARF1, SLC35B3, PPP1R9A, EBF1, EDEM1, SAMD9L, SPNS1, RIMKLA, MAML2, PLEKHF2, GATB, OVOL1, PRSS8, PRPS1, RRAS2, SLCO1C1, ZEB2, GADD45G, DNAI7, RFX3, CD83, PPFIBP2, CNTF,
LMNB1, FRMD4A, RBFOX2, NEDD4L, PTGFRN, FAM47A, ZFHX2, SLC34A2, MRPS5, JARID2, STXBP6, AGPAT4, SLC35F4, SPIN1, DCP1A, HTR2A, YWHAQ, IER5, SNORD65, ST14, GFRA3, IMMP2L, DNAJC3, GNRH1, SNHG3,
ZBTB5, PBX3, SPAG16, DYNC2I2, EEF1E1, ADAMTS18, NABP1, LHX5, SLC25A12, BARX2, UNC5B, MAP3K1, RBX1, NCAM1, RTN4, MRPL45, VKORC1L1, ARID1B, FGF9, AGTPBP1, ARHGEF4, NGFR, DENND1A, EVL, MAML1,
FLRT3, LLPH, OLFML1, ENPEP, AGA, SEMA4A, MRPL33, ABAT, CITED2, TRIML2, INHBA, LEF1, CBX6, HS2ST1, CREG2, ILDR1, TOM1L2, TMPRSS12, SORBS3, ODF4, ROBO3, ALKBH5, ANXA2, RRS1, CPSF6,
TANC2, HTR4, THUMPD3, PHLDA1, NAB2, ADGRL4, SLC25A21, SEL1L3, SRC, TMTC1, INTS9, LRRC36, NFKBIA, ZDHHC21, AQR, ARHGAP35, RPS12, ENOX1, ARL4A, ST3GAL3, COL1A1, MTSS1, PRIMA1, NPAS3, MAPK15,
FBXW4, TIMP3, PLPP3, TGFB2, FGFR1, TTC23L, ACTL6A, WNT2, RALGAPA2, SGK1, RFX4, VTI1A, AMZ1, SPRED2, CCNH, TRAF3IP2, CPM, EDIL3, EIF4E2, MIR759, ZCCHC2, C1QA, CSF2, PCDH15, GREB1L,
CRBN, PEPD, CDK15, GMPR, TNPO3, FNBP1, CCDC88B, ECI2, USP25, TNFAIP3, LMF1, NDUFB9, IL10RB, AFAP1, MDFI, GADD45A, CHKA, PHOX2B, GLOD5, FHOD3, POLE4, DIRAS2, SLC7A14, LATS2, POR,
AK3, SLC30A6, SNORD70, SLF2, QRFPR, ITIH5, PIGV, GAB2, WLS, CDCA7L, CHD6, TJP2, PRKCI, TUBA1B, NWD1, SLC4A7, BCAR3, TANK, DCSTAMP, GBE1, MPZL1, TMEFF2, PCCB, NUCKS1, CCDC85A,
ATF7IP, CUL5, MPI, GCK, ASIC1, IP6K3, ADAM2, SHISA6, NFIB, TMC2, KMT2E, MEGF11, RNF130, MCF2L, ABCG2, DUS3L, BASP1, CADPS2, REPS1, SPRY1, TMCO5A, CCDC3, MAGED1, RAPGEF5, KIF20B,
ATP6V1C1, EPB41L3, WWC1, MARK4, MED9, MEG3, RCOR2, RBM20, ACP3, PCDH12, TCF7L1, CTLA4, C14orf39, GCNT2, GABRG3, MAB21L2, MTHFD1L, ETV1, MARVELD2, AVPI1, KCNG3, SLC15A4, MAN1C1, PCDH17, LRRC10B,
RFWD3, AACS, TMEM132C, MCF2, DNMT3A, NFAT5, ACSBG2, MMP25, DARS1, NKX6-1, MYC, ZFYVE1, HM13, KAT2B, VSTM2A, WEE1, GNG10, PARD6B, RAP2B, CAMK2N1, SEC61B, CCKAR, SIX2, CAPRIN1, NEAT1,
SP4, TLK1, EHF, SHISAL2A, TPT1P1, PPAT, GPR151, TAX1BP1, TM2D1, WDR82, SESN2, CD47, FBXO27, MOSMO, CSRP2, ENO4, CHSY3, STMN4, RALY, BCL11B, COPG2, SCTR, STIP1, CDK19, CMKLR1,
PLXNA4, BTG1, DNAJC7, HERPUD2, CTTNBP2NL, THOC2, LAPTM4A, MAPK4, C1QL1, LARP4B, TENT5B, MIR598, NAF1, FRYL, CWC22, ATP2B1, ZNF292, FSTL4, BEND3, TREX1, SNTG1, CAMK2G, SLIT3, COBL, PBK,
BAMBI, RCAN2, NGLY1, DUSP26, NDRG3, PKDCC, NPR3, FZD7, PRDX5, GRB7, BRD4, URM1, SEC14L1, PES1, FAM135B, PAX8, LTBP1, TEAD4, HSPB1, MORF4L1, TERC, OCIAD2, NAGS, TOR3A, PEX5L,
PLA2G10, MIR582, MSI2, ANKRD33, COL18A1, WDR86, F13B, INO80, ARHGAP36, GAPDH, UVRAG, ARHGEF18, IGFBP5, SALL4, AHCYL2, DYNC1I2, SLC35F2, RPL14, TATDN2, ID2, TYRO3, USP48, LIPH, GPT2, SPRY4,
RNF168, GFPT2, MIR183, PLEKHA1, UCHL3, INTS6, VWA2, JADE2, FAT4, QDPR, TMX1, PSMD7, PACSIN2, TAB2, ATL2, CNOT2, PATJ, PALM2AKAP2, CASTOR2, GSDMC, KLF12, SALL1, PAWR, YWHAZ, POLR3B,
KCNQ1OT1, HSPA4, TTC29, GPR12, PLEKHG2

Experiment (factor, PMID, method, cell type, species): STAT3 24763339 CHIPSEQ IMNESCS MOUSE
